Disease: Blindness
Species: Homo sapiens
Database: Comparative Toxicogenomics Database
Identifier: MESH:D001766

Marker or mechanism genes (3):
- ATIC (5-aminoimidazole-4-carboxamide ribonucleotide formyltransferase/IMP cyclohydrolase): PMID 15114530
- LCA5 (lebercilin LCA5): PMID 17546029
- RPE65 (retinoid isomerohydrolase RPE65): PMID 16150724, 16226919

Therapeutic target genes (1):
- RPE65 (retinoid isomerohydrolase RPE65): PMID 16150724, 16226919
